# primary ovarian insufficiency 9

Organism: Homo sapiens
Source: Rat Genome Database disease ontology annotations
Evidence codes: IAGP association of genotype and phenotype

A primary ovarian insufficiency that has material basis in compound heterozygous mutation in the HFM1 gene on chromosome 1p22.

Genes annotated directly (1):
- HFM1 (helicase for meiosis 1): IAGP from ClinVar; IAGP from OMIM; IAGP from ClinVar PMID:25741868

Identifier: DOID:0080866
Synonyms: HFM1-RELATED CONDITION; POF9; premature ovarian failure 9
Parent terms: is a autosomal recessive disease; is a primary ovarian insufficiency
